Organism: Mus musculus
Source: Alliance of Genome Resources curated wild-type expression
Aspect: anatomical structure

Genes expressed here (175):
- Acan: (TS26, RNA in situ) PMID:9426396; (TS22, RNA in situ) PMID:9426396
- Acp5: (TS26, RNA in situ) PMID:10853965
- Adamts10: (TS23, RNA in situ) PMID:15355968
- Adamts9: (TS25, RNA in situ) PMID:15939373
- Adamtsl5: (TS25, immunohistochemistry) PMID:23010571
- Aebp1: (TS23, immunohistochemistry) PMID:11438679
- Aff1: (TS23, RNA in situ) PMID:9365243; (TS25, RNA in situ) PMID:9365243
- Ahr: (TS23, immunohistochemistry) PMID:8589437
- Alox5ap: (TS26, RNA in situ) PMID:19358825; (TS27, RNA in situ) PMID:19358825; 1 more
- Als2: (TS22, knock-in reporter) PMID:15686953
- Ano1: (TS24, RNA in situ) PMID:18729231
- Ano3: (TS24, RNA in situ) PMID:18729231
- Ano6: (TS22, RNA in situ) PMID:22936354; (TS24, RNA in situ) PMID:22936354
- Aoc3 (amine oxidase, copper containing 3): (TS25, immunohistochemistry) PMID:18729210
- Arnt: (TS23, RNA in situ) PMID:12502753
- Aspn: (TS23, RNA in situ) PMID:11152695
- Atp6v1b1 (ATPase, H+ transporting, lysosomal V1 subunit B1): (TS24, RNA in situ) PMID:7945239
- Bmp6: (TS24, RNA in situ) PMID:9486541
- Boc: (TS25, RNA in situ) PMID:11891987
- Cacna1h: (TS23, RNA in situ) PMID:12060068
- Cbfb: (TS26, western) PMID:12434152
- Cbs: (TS28, RNA in situ) PMID:12588964
- Ccdc80: (TS22, RNA in situ) PMID:15325258
- Ccn2: (TS22, RNA in situ) PMID:15981023; (TS24, RNA in situ) PMID:15981023; 2 more
- Ccn4: (TS23, RNA in situ) PMID:15331410
- Cd276: (TS26, RNA in situ) PMID:15317945
- Cdh2: (TS23, immunohistochemistry) PMID:9240562
- Ceacam1: (TS27, RNA in situ) PMID:2133556; (TS26, RNA in situ) PMID:2133556
- Cenpu: (TS28, RNA in situ) PMID:23724000; (TS27, RNA in situ) PMID:23724000
- Cfdp1: (TS24, RNA in situ) PMID:10415329
- Cftr: (TS28, RNA in situ) PMID:26077908
- Chad: (TS28, RNA in situ) PMID:26077908
- Chrd: (TS23, RNA in situ) PMID:10767089
- Chrdl1: (TS23, RNA in situ) PMID:11401399
- Chst11: (TS23, RNA in situ) PMID:12351172
- Clca3a1: (TS25, RNA in situ) PMID:19210762
- Cldn13: (TS27, RT-PCR) PMID:20844758
- Cnmd: (TS24, RNA in situ) PMID:11680695
- Col10a1 (collagen, type X, alpha 1): (TS24, RNA in situ) PMID:15981023; (TS28, knock-in reporter) PMID:25092332; 5 more
- Col11a1: (TS24, immunohistochemistry) PMID:11246003; (TS26, RT-PCR) PMID:8530046; 4 more
- Col19a1 (collagen, type XIX, alpha 1): (TS26, RT-PCR) PMID:9202028
- Col1a1: (TS26, RNA in situ) PMID:9426396; (TS22, RNA in situ) PMID:8785585
- Col2a1 (collagen, type II, alpha 1): (TS25, RNA in situ) PMID:8405667; (TS25, RNA in situ) PMID:9119111; 14 more
- Col5a1: (TS26, RNA in situ) PMID:17024418; (TS24, RNA in situ) PMID:15908193; 2 more
- Col5a3: (TS26, RT-PCR) PMID:15908193; (TS24, RNA in situ) PMID:15908193; 1 more
- Col9a1 (collagen, type IX, alpha 1): (TS24, RNA in situ) PMID:9426396; (TS22, RNA in situ) PMID:9426396; 1 more
- Csnk2a1 (casein kinase 2, alpha 1 polypeptide): (TS23, immunohistochemistry) PMID:8184654; (TS24, RNA in situ) PMID:8184654; 1 more
- Dclk1: (TS24, RNA in situ) PMID:23918955
- Dlk1: (TS24, immunohistochemistry) PMID:30888503
- Dlk2: (TS24, immunohistochemistry) PMID:30888503
- Dmp1: (TS24, RNA in situ) PMID:12369786
- Donson: (TS22, RNA in situ) PMID:28630177
- Ebf3: (TS24, knock-in reporter) PMID:24786561
- Efemp1: (TS22, RNA in situ) PMID:12915309; (TS23, RNA in situ) PMID:12915309
- En1: (TS23, RNA in situ) PMID:2907320; (TS22, immunohistochemistry) PMID:19940436
- Enpp2: (TS24, RNA in situ) PMID:9853961
- Erg: (TS25, immunohistochemistry) PMID:21060730
- Esr1: (TS26, immunohistochemistry) PMID:18513276; (TS25, immunohistochemistry) PMID:18513276; 2 more
- Esrra: (TS23, RNA in situ) PMID:9178750
- Evc: (TS23, immunohistochemistry) PMID:19251731; (TS23, RNA in situ) PMID:19251731
- Evc2: (TS23, immunohistochemistry) PMID:19251731; (TS23, RNA in situ) PMID:19251731
- Fancc: (TS27, RNA in situ) PMID:8789444
- Fgf13: (TS26, RNA in situ) PMID:10644718
- Fgfr3: (TS26, RNA in situ) PMID:9032024
- Fkbp10: (TS25, knock-in reporter) PMID:24777781
- Fkbp3: (TS23, RNA in situ) PMID:15908283
- Fos: (TS24, RNA in situ) PMID:7700631
- Fosb: (TS25, immunohistochemistry) PMID:8668344
- Fosl2: (TS24, RNA in situ) PMID:7700631
- Foxa2: (TS28, RNA in situ) PMID:26077908
- Foxa3 (forkhead box A3): (TS23, RNA in situ) PMID:8187630
- Foxl2: (TS22, western) PMID:26134413; (TS22, RT-PCR) PMID:26134413; 1 more
- Foxo1: (TS26, knock-in reporter) PMID:21397048
- Gdf10: (TS28, RNA in situ) PMID:39307303
- Gdf5: (TS24, RNA in situ) PMID:12606286; (TS28, RNA in situ) PMID:26077908
- Gdf6: (TS24, RNA in situ) PMID:12606286
- Gdi2: (TS24, RNA in situ) PMID:7543319
- Gli1 (GLI-Kruppel family member GLI1): (TS24, RNA in situ) PMID:9486541
- Gpld1: (TS23, immunohistochemistry) PMID:15946906
- Gpx4: (TS23, RNA in situ) PMID:16458079
- Hoxd11: (TS24, RNA in situ) PMID:7779685
- Hspg2: (TS27, immunohistochemistry) PMID:9337134; (TS26, immunohistochemistry) PMID:9337134
- Ifitm5: (TS23, immunohistochemistry) PMID:18442316
- Ihh: (TS24, RNA in situ) PMID:9486541; (TS26, RT-PCR) PMID:24862038
- Itgb5: (TS23, RNA in situ) PMID:11936189; (TS25, RNA in situ) PMID:11936189; 1 more
- Kcnj15: (TS22, RNA in situ) PMID:10906485
- Kmt5b: (TS23, RNA in situ) PMID:36897941; (TS24, RNA in situ) PMID:36897941
- Krit1 (KRIT1, ankyrin repeat containing): (TS26, RNA in situ) PMID:12204286
- Lasp1: (TS22, RNA in situ) PMID:19378260
- Ltbp2: (TS24, RNA in situ) PMID:9427531
- Mfsd11 (major facilitator superfamily domain containing 11): (TS22, immunohistochemistry) PMID:27272503
- Mgp: (TS24, RNA in situ) PMID:9182762
- Mmp13: (TS25, immunohistochemistry) PMID:16636074; (TS24, RNA in situ) PMID:7669731; 1 more
- Mmp9: (TS23, RNA in situ) PMID:8563023
- Mtdh: (TS24, immunohistochemistry) PMID:20736086; (TS26, immunohistochemistry) PMID:20736086
- Myot: (TS24, RNA in situ) PMID:11335118
- Nacc1 (nucleus accumbens associated 1, BEN and BTB (POZ) domain containing): (TS24, immunohistochemistry) PMID:23922682
- Nkx1-2: (TS22, RNA in situ) PMID:10681422
- Nkx3-2: (TS24, RNA in situ) PMID:9256352
- Npnt: (TS24, RNA in situ) PMID:11546798
- Nrp2: (TS23, RNA in situ) PMID:9331348; (TS23, RNA in situ) PMID:11442635
- Ostm1: (TS28, RNA in situ) PMID:12627228; (TS27, RNA in situ) PMID:12627228
- Papss2: (TS24, RNA in situ) PMID:17436279
- Pax9: (TS24, RNA in situ) PMID:7649395
- Pcolce2: (TS23, RNA in situ) PMID:12393877
- Pdgfa: (TS26, RNA in situ) PMID:1986867
- Phex: (TS24, immunohistochemistry) PMID:11811562; (TS26, immunohistochemistry) PMID:11811562; 1 more
- Pkd1: (TS27, RNA in situ) PMID:11689485; (TS24, RNA in situ) PMID:10213389
- Plagl1: (TS23, RNA in situ) PMID:14745959
- Pmp22: (TS24, RNA in situ) PMID:8847735
- Postn: (TS24, immunohistochemistry) PMID:18040074
- Prkd3: (TS22, immunohistochemistry) PMID:18439271
- Pth1r (parathyroid hormone 1 receptor): (TS23, RNA in situ) PMID:7524627
- Pthlh (parathyroid hormone-like peptide): (TS27, knock-in reporter) PMID:16355280; (TS26, RT-PCR) PMID:24862038
- Ptma: (TS26, RNA in situ) PMID:8866647
- Ptp4a1: (TS26, RNA in situ) PMID:10194868; (TS22, RNA in situ) PMID:10194868
- Ptprk: (TS22, RNA in situ) PMID:9510027
- Rab3c: (TS26, RNA in situ) PMID:11573517
- Rbfox1: (TS24, immunohistochemistry) PMID:11471052
- Riox1: (TS23, RNA in situ) PMID:19927124
- Rpl29 (ribosomal protein L29): (TS26, RNA in situ) PMID:10964519
- Rspo1 (R-spondin 1): (TS23, RNA in situ) PMID:17035101; (TS25, RNA in situ) PMID:17035101
- Rspo2: (TS25, RNA in situ) PMID:17035101; (TS23, RNA in situ) PMID:17035101
- Rspo3: (TS25, RNA in situ) PMID:17035101; (TS23, RNA in situ) PMID:17035101
- Rspo4: (TS25, RNA in situ) PMID:17035101; (TS23, RNA in situ) PMID:17035101
- Runx1: (TS24, immunohistochemistry) PMID:11731260; (TS25, RNA in situ) PMID:20152828; 4 more
- Runx2: (TS24, RNA in situ) PMID:12369786; (TS24, RNA in situ) PMID:9182762; 5 more
- Runx3: (TS25, RNA in situ) PMID:20152828; (TS24, immunohistochemistry) PMID:11731260
- S1pr1: (TS24, RNA in situ) PMID:9226368
- Serpina5: (TS24, immunohistochemistry) PMID:20229239
- Serpinh1: (TS24, RNA in situ) PMID:9853961
- Shc4: (TS26, RNA in situ) PMID:21117147; (TS24, immunohistochemistry) PMID:21117147
- Siah2: (TS25, RNA in situ) PMID:8404535
- Sim2: (TS24, RNA in situ) PMID:8812055
- Slc10a7: (TS24, RNA in situ) PMID:31191616; (TS26, RNA in situ) PMID:31191616
- Slc26a2: (TS28, RNA in situ) PMID:26077908
- Smarcad1: (TS23, RNA in situ) PMID:1489724; (TS26, RNA in situ) PMID:1489724
- Snorc: (TS26, RNA in situ) PMID:21624478
- Sost: (TS25, RNA in situ) PMID:17195180
- Sox9: (TS23, RNA in situ) PMID:9119111; (TS24, RNA in situ) PMID:9119111; 6 more
- Sp7: (TS23, RNA in situ) PMID:19927124; (TS24, immunohistochemistry) PMID:17579353
- Sparc: (TS25, RNA in situ) PMID:8119487
- Stc1 (stanniocalcin 1): (TS23, immunohistochemistry) PMID:10810309
- Stk17b (serine/threonine kinase 17b (apoptosis-inducing)): (TS28, RNA in situ) PMID:16517594
- Sts (steroid sulfatase): (TS24, RNA in situ) PMID:9348204; (TS26, RNA in situ) PMID:9348204
- Tagln2: (TS26, immunohistochemistry) PMID:12049783; (TS26, RNA in situ) PMID:12049783
- Tcirg1 (T cell, immune regulator 1, ATPase, H+ transporting, lysosomal V0 protein A3): (TS27, immunohistochemistry) PMID:11393791
- Tff3 (trefoil factor 3, intestinal): (TS25, immunohistochemistry) PMID:22818426; (TS23, immunohistochemistry) PMID:22818426
- Tgfb1: (TS22, RNA in situ) PMID:7485998; (TS22, RNA in situ) PMID:2015789; 2 more
- Tgfb3: (TS24, RNA in situ) PMID:2015789
- Tgif1: (TS23, RNA in situ) PMID:8901052
- Tgm2: (TS22, immunohistochemistry) PMID:23896968; (TS27, immunohistochemistry) PMID:23896968; 2 more
- Thbs1: (TS25, RNA in situ) PMID:8400410; (TS26, RNA in situ) PMID:9373030
- Thbs2: (TS25, RNA in situ) PMID:8400410; (TS26, immunohistochemistry) PMID:9705966
- Thbs3: (TS25, RNA in situ) PMID:8400410; (TS26, RNA in situ) PMID:8288588
- Timp1: (TS23, RNA in situ) PMID:2120112; (TS25, RNA in situ) PMID:2120112; 1 more
- Tle1: (TS24, RNA in situ) PMID:8645603
- Tle3 (transducin-like enhancer of split 3): (TS24, RNA in situ) PMID:8645603; (TS24, RNA in situ) PMID:8989517
- Tnfaip2: (TS26, RNA in situ) PMID:8106408
- Tnfrsf11b: (TS27, RT-PCR) PMID:24862038; (TS23, RNA in situ) PMID:9108485
- Tnfsf11: (TS27, RT-PCR) PMID:24862038
- Tnmd: (TS25, RNA in situ) PMID:11357195
- Trpv4: (TS27, knock-in reporter) PMID:33620083
- Tspo2: (TS28, RNA in situ) PMID:19729679
- Twist2: (TS23, RNA in situ) PMID:7589808
- Twsg1: (TS23, RNA in situ) PMID:16905550
- Ucma: (TS23, RNA in situ) PMID:18156182; (TS27, immunohistochemistry) PMID:18156182; 2 more
- Vbp1: (TS23, RNA in situ) PMID:9931330
- Vegfa: (TS23, RNA in situ) PMID:7647376; (TS22, RNA in situ) PMID:7647376; 1 more
- Vegfb (vascular endothelial growth factor B): (TS23, immunohistochemistry) PMID:10340753; (TS23, RNA in situ) PMID:10340753; 1 more
- Vegfd: (TS25, RNA in situ) PMID:10208880
- Vhl (von Hippel-Lindau tumor suppressor): (TS24, RNA in situ) PMID:8521303
- Wwox: (TS25, immunohistochemistry) PMID:15026124
- Zfp185 (zinc finger protein 185): (TS24, RNA in situ) PMID:9268636
- Zfp521: (TS27, RNA in situ) PMID:19095088

Further genes annotated to more specific terms (25):
Adk Bmper Btg3 Cma1 Col24a1 Col6a3 Col6a6 Ctsk Egfr Fam91a1 Gask1b Grb10 Guca2a Hoxd3 Matn4 Msrb3 Pax1 Prkcb Prkce Rarg Sema3b Sh3glb2 Sorbs1 Tpsb2 Wdpcp

Structure: vertebra
Identifier: EMAPA:32740
Parent terms: is a bone; part of axial skeleton
Child terms with annotated genes: cervical vertebra (22); lumbar vertebra (12); thoracic vertebra (13); sacral vertebra (1); tail vertebra (13); cartilage primordium of future spinous process (1); vertebral body (1); vertebral neural arch (1); vertebra transverse process (1)
